Organism: Homo sapiens
Source: Harmonizome dataset HMDB Metabolites of Enzymes
Set type: metabolite
Association: protein-metabolite associations by manual literature curation
Measurement: association by literature curation

Genes (34):
- CPT1B (carnitine palmitoyltransferase 1B)
- MOGAT2 (monoacylglycerol O-acyltransferase 2)
- APOB (apolipoprotein B)
- PNLIPRP2 (pancreatic lipase related protein 2 (gene/pseudogene))
- APOA5 (apolipoprotein A5)
- CD36 (CD36 molecule (CD36 blood group))
- MOGAT1 (monoacylglycerol O-acyltransferase 1)
- MGLL (monoglyceride lipase)
- LIPC (lipase C, hepatic type)
- APOA1 (apolipoprotein A1)
- PLB1 (phospholipase B1)
- APOE (apolipoprotein E)
- LPL (lipoprotein lipase)
- DGAT2 (diacylglycerol O-acyltransferase 2)
- P4HB (prolyl 4-hydroxylase subunit beta)
- CEL (carboxyl ester lipase)
- CPT1A (carnitine palmitoyltransferase 1A)
- SLC27A1 (solute carrier family 27 member 1)
- PNLIPRP1 (pancreatic lipase related protein 1)
- MTTP (microsomal triglyceride transfer protein)
- LIPE (lipase E, hormone sensitive type)
- LIPF (lipase F, gastric type)
- DGAT1 (diacylglycerol O-acyltransferase 1)
- APOA4 (apolipoprotein A4)
- APOC3 (apolipoprotein C3)
- PNPLA3 (patatin like domain 3, 1-acylglycerol-3-phosphate O-acyltransferase)
- PNPLA4 (patatin like domain 4, phospholipase and triacylglycerol lipase)
- CETP (cholesteryl ester transfer protein)
- MOGAT3 (monoacylglycerol O-acyltransferase 3)
- CES1 (carboxylesterase 1)
- CPT2 (carnitine palmitoyltransferase 2)
- LIPG (lipase G, endothelial type)
- LIPA (lipase A, lysosomal acid type)
- PNLIP (pancreatic lipase)

Gene set: TG(18:0/20:2n6/22:5(7Z,10Z,13Z,16Z,19Z))
Link: http://www.hmdb.ca/metabolites/HMDB45151
